Organism: Danio rerio
Source: Gene Ontology annotations
Aspect: cellular component
Evidence codes: IBA biological aspect of ancestor

Genes annotated directly: colocalizes with, IBA (4):
- gas2l2 (growth arrest specific 2 like 2)
- slain2 (SLAIN family member 2)
- gas2l1 (growth arrest specific 2 like 1)
- zgc:66447 (zgc:66447)

Genes annotated directly: is active in, IBA (7):
clip2, clip3, mapre1a, mapre1b, mapre3a, mapre3b, nckap5l

GO term: microtubule plus-end
The growing (plus) end of a microtubule. In vitro, microtubules polymerize more quickly at the plus end than at the minus end. In vivo, microtubule growth occurs only at the plus end, and the plus end switches between periods of growth and shortening, a behavior known as dynamic instability.
Identifier: GO:0035371
Synonyms: growing microtubule plus end; microtubule plus end
Parent terms: is a microtubule end
